Organism: Homo sapiens
Source: DisGeNET, curated associations
Class: Disease or Syndrome

Associated genes (88):
- UMOD (uromodulin): score 0.70; CTD; 2 papers
- AGTR1 (angiotensin II receptor type 1): score 0.60; CTD; 1 papers
- B2M (beta-2-microglobulin): score 0.48; CTD; 3 papers
- TTC21B (tetratricopeptide repeat domain 21B): score 0.42; CTD; 1 papers
- TREX1 (three prime repair exonuclease 1): score 0.41; GENOMICS_ENGLAND; 1 papers
- RPGRIP1L (RPGRIP1 like): score 0.41; CTD; 2 papers
- AGT (angiotensinogen): score 0.40; CTD; 5 papers
- ALB (albumin): score 0.40; CTD; 8 papers
- CST3 (cystatin C): score 0.40; CTD; 2 papers
- ACE (angiotensin I converting enzyme): score 0.40; CTD; 1 papers
- EDN1 (endothelin 1): score 0.40; CTD; 3 papers
- EPO (erythropoietin): score 0.40; CTD; 1 papers
- FGA (fibrinogen alpha chain): score 0.40; CTD; 2 papers
- LCN2 (lipocalin 2): score 0.40; CTD; 4 papers
- MTHFR (methylenetetrahydrofolate reductase): score 0.40; CTD; 1 papers
- NFE2L2 (NFE2 like bZIP transcription factor 2): score 0.40; CTD; 1 papers
- REN (renin): score 0.40; CTD; 3 papers
- TGFB1 (transforming growth factor beta 1): score 0.40; CTD; 3 papers
- KL (klotho): score 0.40; CTD; 1 papers
- IGF1 (insulin like growth factor 1): score 0.38; CTD; 1 papers
- NPHS1 (NPHS1 adhesion molecule, nephrin): score 0.38; CTD; 2 papers
- IL1RN (interleukin 1 receptor antagonist): score 0.37; CTD; 1 papers
- MPO (myeloperoxidase): score 0.37; CTD; 1 papers
- HAVCR1 (hepatitis A virus cellular receptor 1): score 0.36; CTD; 7 papers
- PTGS2 (prostaglandin-endoperoxide synthase 2): score 0.35; CTD; 1 papers
- SOD2 (superoxide dismutase 2): score 0.34; CTD; 2 papers
- SPP1 (secreted phosphoprotein 1): score 0.34; CTD; 1 papers
- WNK1 (WNK lysine deficient protein kinase 1): score 0.34; CTD; 1 papers
- FGF2 (fibroblast growth factor 2): score 0.33; CTD; 1 papers
- LRP2 (LDL receptor related protein 2): score 0.33; CTD; 1 papers
- NOS2 (nitric oxide synthase 2): score 0.33; CTD; 1 papers
- PPARA (peroxisome proliferator activated receptor alpha): score 0.33; CTD; 1 papers
- SLC12A3 (solute carrier family 12 member 3): score 0.33; CTD; 1 papers
- SPARC (secreted protein acidic and cysteine rich): score 0.33; CTD; 1 papers
- ANXA1 (annexin A1): score 0.32; CTD; 1 papers
- CASP1 (caspase 1): score 0.32; CTD; 1 papers
- EGF (epidermal growth factor): score 0.32; CTD; 1 papers
- THG1L (tRNA-histidine guanylyltransferase 1 like): score 0.32; CTD; 1 papers
- ACKR3 (atypical chemokine receptor 3): score 0.32; CTD; 1 papers
- MIR21 (microRNA 21): score 0.32; CTD; 1 papers
- PARP1 (poly(ADP-ribose) polymerase 1): score 0.31; CTD; 2 papers
- CLU (clusterin): score 0.31; CTD; 3 papers
- CYBB (cytochrome b-245 beta chain): score 0.31; CTD; 1 papers
- CYP2C8 (cytochrome P450 family 2 subfamily C member 8): score 0.31; CTD; 1 papers
- CYP3A5 (cytochrome P450 family 3 subfamily A member 5): score 0.31; CTD; 2 papers
- FABP4 (fatty acid binding protein 4): score 0.31; CTD; 1 papers
- GSTP1 (glutathione S-transferase pi 1): score 0.31; CTD; 1 papers
- SV2B (synaptic vesicle glycoprotein 2B): score 0.31; CTD; 1 papers
- SLC7A9 (solute carrier family 7 member 9): score 0.31; CTD; 1 papers
- PYCARD (PYD and CARD domain containing): score 0.31; CTD; 2 papers
- WNT4 (Wnt family member 4): score 0.31; CTD; 1 papers
- GLIS2 (GLIS family zinc finger 2): score 0.31; CTD; 1 papers
- IL33 (interleukin 33): score 0.31; CTD; 1 papers
- MIR192 (microRNA 192): score 0.31; CTD; 1 papers
- ACTA2 (actin alpha 2, smooth muscle): score 0.30; CTD; 1 papers
- ADRA1B (adrenoceptor alpha 1B): score 0.30; CTD; 1 papers
- ALAD (aminolevulinate dehydratase): score 0.30; CTD; 2 papers
- CALB1 (calbindin 1): score 0.30; CTD; 2 papers
- CDKN1A (cyclin dependent kinase inhibitor 1A): score 0.30; CTD; 1 papers
- CSF3 (colony stimulating factor 3): score 0.30; CTD; 1 papers
- CTF1 (cardiotrophin 1): score 0.30; CTD; 1 papers
- CTSD (cathepsin D): score 0.30; CTD; 1 papers
- NQO1 (NAD(P)H quinone dehydrogenase 1): score 0.30; CTD; 1 papers
- GATM (glycine amidinotransferase): score 0.30; CTD; 1 papers
- NR4A1 (nuclear receptor subfamily 4 group A member 1): score 0.30; CTD; 1 papers
- HOXA11 (homeobox A11): score 0.30; CTD; 1 papers
- HOXD11 (homeobox D11): score 0.30; CTD; 1 papers
- LEPR (leptin receptor): score 0.30; CTD; 1 papers
- MXI1 (MAX interactor 1, dimerization protein): score 0.30; CTD; 1 papers
- NPR1 (natriuretic peptide receptor 1): score 0.30; CTD; 1 papers
- PCSK5 (proprotein convertase subtilisin/kexin type 5): score 0.30; CTD; 1 papers
- POMC (proopiomelanocortin): score 0.30; CTD; 1 papers
- RBP4 (retinol binding protein 4): score 0.30; CTD; 1 papers
- SLC22A2 (solute carrier family 22 member 2): score 0.30; CTD; 1 papers
- SMPD1 (sphingomyelin phosphodiesterase 1): score 0.30; CTD; 1 papers
- TERT (telomerase reverse transcriptase): score 0.30; CTD; 1 papers
- TFAP2A (transcription factor AP-2 alpha): score 0.30; CTD; 1 papers
- TFF3 (trefoil factor 3): score 0.30; CTD; 1 papers
- THAS (thoracoabdominal syndrome): score 0.30; CTD; 1 papers
- RASAL1 (RAS protein activator like 1): score 0.30; CTD; 1 papers
- RGN (regucalcin): score 0.30; CTD; 1 papers
- SIX2 (SIX homeobox 2): score 0.30; CTD; 1 papers
- RRM2B (ribonucleotide reductase regulatory TP53 inducible subunit M2B): score 0.30; CTD; 1 papers
- CNNM2 (cyclin and CBS domain divalent metal cation transport mediator 2): score 0.30; CTD; 1 papers
- SLC47A1 (solute carrier family 47 member 1): score 0.30; CTD; 1 papers
- IFT122 (intraflagellar transport 122): score 0.30; CTD; 1 papers
- MT4 (metallothionein 4): score 0.30; CTD; 1 papers
- NEK8 (NIMA related kinase 8): score 0.30; CTD; 1 papers

Disease: Kidney Diseases
UMLS: C0022658
